regulation of pulmonary blood vessel remodeling
Mus musculus, Gene Ontology annotations

Any process that modulates the frequency, rate or extent of pulmonary blood vessel remodeling.

Identifier: GO:1905109
Synonyms: regulation of pulmonary blood vessel remodelling
Parent terms: is a regulation of blood vessel remodeling
Regulates: regulates pulmonary blood vessel remodeling
Aspect: biological process
Evidence codes: IMP mutant phenotype

Genes annotated directly (1):
- Lrp1 (low density lipoprotein receptor-related protein 1): involved in, IMP PMID:31023188
